Organism: Drosophila melanogaster
Source: Alliance of Genome Resources disease annotations
Evidence codes: IEA electronic annotation

Associated genes (25):
- bsk (basket): marker via orthology, IEA based on Mapk8 (Rno)
- C3G (C3G guanyl-nucleotide exchange factor): marker via orthology, IEA based on Rapgef1 (Rno)
- Fak (Focal adhesion kinase): marker via orthology, IEA based on Ptk2b (Rno)
- fw (furrowed): implicated via orthology, IEA based on Selp (Rno)
- if (inflated): implicated via orthology, IEA based on Itga4 (Rno)
- Mmp2 (Matrix metalloproteinase 2): marker via orthology, IEA based on Mmp14 (Rno)
- nec (necrotic): marker via orthology, IEA based on Agt (Rno)
- Nos (Nitric oxide synthase): marker via orthology, IEA based on Nos2 (Rno)
- p38a (p38a MAP kinase): marker via orthology, IEA based on Mapk14 (Rno)
- p38b (p38b MAP kinase): marker via orthology, IEA based on Mapk14 (Rno)
- sli (slit): marker via orthology, IEA based on Slit2 (Rno)
- Spn27A (Serpin 27A): marker via orthology, IEA based on Agt (Rno)
- Spn28B (Serpin 28B): marker via orthology, IEA based on Agt (Rno)
- Spn28Da (Serpin 28Da): marker via orthology, IEA based on Agt (Rno)
- Spn28F (Serpin 28F): marker via orthology, IEA based on Agt (Rno)
- Spn31A (Serpin 31A): marker via orthology, IEA based on Agt (Rno)
- Spn38F (Serpin 38F): marker via orthology, IEA based on Agt (Rno)
- Spn42Dc (Serpin 42Dc): marker via orthology, IEA based on Agt (Rno)
- Spn42Dd (Serpin 42Dd): marker via orthology, IEA based on Agt (Rno)
- Spn43Aa (Serpin 43Aa): marker via orthology, IEA based on Agt (Rno)
- Spn47C (Serpin 47C): marker via orthology, IEA based on Agt (Rno)
- Spn53F (Serpin 53F): marker via orthology, IEA based on Agt (Rno)
- Spn55B (Serpin 55B): marker via orthology, IEA based on Agt (Rno)
- Spn88Ea (Serpin 88Ea): marker via orthology, IEA based on Agt (Rno)
- Spn88Eb (Serpin 88Eb): marker via orthology, IEA based on Agt (Rno)

Disease: anti-basement membrane glomerulonephritis
A Goodpasture syndrome that is characterized by damage to only kidney capillaries.
Identifier: DOID:4780
Synonyms: anti-GBM glomerulonephritis; anti-GBM nephritis; anti-glomerular basement membrane glomerulonephritis
Parent terms: is a glomerulonephritis; is a Goodpasture syndrome
